Transcription factor: PBX4 (PBX homeobox 4)
Species: Homo sapiens
Database: ChEA3 tissue library, lymphatic
Content: genes co-expressed with the factor in samples of this tissue

Co-expressed genes (300):
WNT10B, TSPYL2, CACNA1I, TRAV4, C17orf107, PTGER4, RGCC, ASTL, PNMA3, CRYBG1, CALY, PIK3IP1, AREG, PPP1R2C, CHMP4BP1, LPAR2, ZNF831, DEDD2, TRAV3, HECA, TNFSF8, NSMCE3, DUSP2, ZDHHC20P1, RP11-475C16.1,
TULP2, CCNHP1, RTP5, PHF1, TSC22D3, TPT1P7, CNOT6L, PPP1R15B, CCNH, RP13-93L13.1, JMJD7-PLA2G4B, CDKN1B, CASP1P2, ITK, USP17L9P, ZNF331, RFPL2, RASA4CP, PRDM1, RPL4P1, SIGIRR, ZNF394, ANKK1, HPCAL4, SFI1,
RPS12P21, HSPH1, PLA2G4B, CTD-2073O6.1, TRAV14DV4, PIGA, BEX5, YPEL5, PARP8, PER1, ERCC5, RPS2P5, NLRP1, GRM2, CBX3P2, ENO2, SYTL3, FCHSD1, TRAF1, CXCR4, SYNGAP1, KMT5C, ARL4C, RP11-779O18.2, TRBV2,
ZCCHC12, PNMA5, CT476828.21, CT476828.5, ZFP36L2, RUNX3, MYBL1, PBXIP1, ACSL6, TBX21, DPEP2, EVI2A, JUND, GIPR, CDC27P1, SARAF, SAP25, CMTM8, TAGAP, EOLA1, RNF166, PCNX2, LIME1, RP4-583P15.14, GUSBP6,
TRAV29DV5, CDR2, NLRP3, CT476828.20, U82671.8, SRSF7, WNT1, DUSP5, IFFO2, OR1F2P, CD28, GZMM, RPS2P24, KRTAP12-3, MARCHF9, ACER1, TSEN54, TRBV6-3, DOK2, RADX, CD69, HLA-F, LEPROTL1, TNFAIP3, NTN5,
TTC39B, TRAV2, TNK1, TRBV23-1, ORAI1, CXorf65, VPS37B, GOLGA6L2, TOB1, PIK3R1, FTH1P22, DEF6, KRTAP16-1, IKZF5, TRAV8-4, GDPD3, CROCCP1, RPS26P43, TRABD2A, CHKB-CPT1B, CLK1, TERF2IP, DUSP8, CST7, LL0XNC01-16G2.1,
TRAV12-3, CD6, IL2, USP36, RP11-686D22.10, PROP1, PSTPIP1, SLAMF6, RPS12, RP11-692N5.2, POU6F1, RP11-114H7.1, HSD17B7P2, LDLRAP1, FBXO33, PLCH2, TRBV29-1, TRBV10-1, TRAV17, BCAS2, TRAV6, TMEM71, EMD, ATG2A, JOSD1,
RNF19A, SGTB, IRAK4, PDCD1, TRBV6-4, DUX4L33, RP13-608F4.5, GPRIN3, DENND1C, CD5, GZMK, ANO9, GALNT12, RPS15P9, RASA3, TNFSF9, RGS1, PFKFB3, AC004985.12, RP11-147B8.4, EEIG1, LTK, ZFYVE28, MTFP1, PITPNC1,
FYN, ITPRIPL1, BTG1, RP11-693N9.2, SIRAL2, TIGIT, GFI1, RP11-62H7.2, MCL1, KLRF1, TRAV35, STX16-NPEPL1, RGPD1, GPR155, CLEC2B, TMEM81, PIANP, TAFA1, KAT2B, CCDC66, EPGN, UBASH3A, ABHD17A, NFKBIZ, ANKRD13D,
AC009299.4, CRTC2, SC5D, PARD6A, LETMD1, SLC7A5, DIP2A, TRAV8-1, RP11-152F13.13, TRAV1-2, RP1-34B20.4, FBXO44, TRBV5-1, ANKRD55, TRADD, SH2D2A, VAMP2, SIGLEC18P, BTN3A1, DRD5P2, TRAV20, ANKRD37, RASAL3, GOLGA7B, FAAHP1,
HCG4, RP11-1094M14.8, LMBR1L, ISG20, SCGB3A1, TMEM116, TRAV27, GML, POFUT2, PDZD4, CREM, CCL3L3, GLIPR1, ADGRE5, CASP8, BTG3, PHF10, CD7, TRAV24, PHF12, BICDL1, RPSAP14, SFMBT1, RPL31P47, TUBA4A,
SMIM35, OFD1, TAFAZZIN, R3HDM4, UBALD2, PMAIP1, TRMO, RP1-281H8.3, TRAT1, ASXL1, CPT1B, PPP2R5C, MIGA2, DUSP1, HCG4P11, ZAP70, ZDHHC18, RP11-408P14.1, RP11-404K5.2, MRPL10, ARGFXP2, BICD1P1, CCL3L1, SPOCK2, SLC34A1
